Compounds and their targets, DGIdb
Organism: Homo sapiens
Each line gives the genes, then the name.

PDE2A (TTD) -> Pyrido[1,2,4]triazolo[4,3-a]pyrazine derivative 3
PDE2A (TTD) -> 1-aryl-4-methyl-[1,2,4]triazolo[4,3-a]quinoxaline derivative 6
PDE2A (TTD) -> Imidazo triazine derivative 3
PDE2A (TTD) -> Imidazo triazine derivative 5
PDE2A (TTD) -> Imidazo[5,1-c][1,2,4]benzotriazine derivative 2
PDE2A (TTD) -> Imidazo[5,1-c][1,2,4]benzotriazine derivative 3
PDE2A (TTD) -> Imidazo[5,1-c]pyrido[2,3-e][1,2,4]triazine derivative 1
PDE2A (TTD) -> CP-461
PDE2A (TTD) -> 1,2,4-triazole [1,5-a]pyrimidin-7-yl derivative 3
PDE2A (TTD) -> PMID27321640-Compound-58
PDE2A (TTD) -> Pyrazolo[3,4-d]pyrimidine derivative 2
PDE2A (TTD) -> Pyrido[1,2,4]triazolo[4,3-a]pyrazine derivative 1
PDE2A (TTD) -> Triazolo-phthalazine derivative 1
PDE2A (TTD) -> Triazolo-pyridine derivative 2
PDE2A (TTD) -> ND7001
PDE2A (TTD) -> 1-aryl-4-methyl-[1,2,4]triazolo[4,3-a]quinoxaline derivative 2
PDE2A (TTD) -> 1-aryl-4-methyl-[1,2,4]triazolo[4,3-a]quinoxaline derivative 4
PDE2A (TTD) -> Imidazo[5,1-c][1,2,4]benzotriazine derivative 1
PDE2A (TTD) -> Imidazo[5,1-c][1,2,4]benzotriazine derivative 4
PDE2A (TTD) -> Imidazo[5,1-c]pyrido[2,3-e][1,2,4]triazine derivative 2
PDE2A (TTD) -> Imidazo[5,1-c]pyrido[2,3-e][1,2,4]triazine derivative 3
PDE2A (TTD) -> Imidazo[5,1-c]pyrido[2,3-e][1,2,4]triazine derivative 4
PDE2A (TTD) -> Imidazo[5,1-c]pyrido[2,3-e][1,2,4]triazine derivative 6
PDE2A (TTD) -> Imidazo[5,1-c]pyrido[2,3-e][1,2,4]triazine derivative 8
PDE2A (TTD) -> Oxindole derivative 1
PDE2A (TTD) -> 1,2,4-triazole [4,3-a]quinoxaline derivative 2
PDE2A (TTD) -> PMID27321640-Compound-74
PDE2A (TTD) -> Pyrazolo[3,4-d]pyrimidine derivative 1
PDE2A (TTD) -> Pyrazolo[3,4-d]pyrimidine derivative 3
PDE2A (TTD) -> Pyrazolo[3,4-d]pyrimidine derivative 4
PDE2A (TTD) -> Pyrido[2,3-d]pyrimidine-2,4-diamine derivative 1
PDE2A (TTD) -> Triazolo-pyridine derivative 3
PDE2A (TTD) -> Triazolo-pyridine derivative 4
PDE2A (TTD) -> Triazolo-pyridine derivative 5
PDE2A (TTD) -> Triazolo-pyridine derivative 6
PDE2A (TTD); KCNH2 (TTD) -> Pyrido[3,2-e][1,2,4]triazolo[4,3-a]pyrazine derivative 1
PDE2A (TTD); KCNH2 (TTD) -> Pyrido[3,2-e][1,2,4]triazolo[4,3-a]pyrazine derivative 2
PDE2A (inhibitor; GuideToPharmacology) -> BAY607550
PDE2A (inhibitor; GuideToPharmacology) -> PF-05180999
PDE3A (TTD) -> BEMORADAN
